# negative regulation of insulin receptor signaling pathway (GO:0046627)

Organism: Rattus norvegicus
Source: miEAA, GO Annotations indirect mature

microRNAs (7):
rno-miR-30a-5p, rno-miR-203a-3p, rno-miR-139-5p, rno-miR-21-5p, rno-miR-30c-1-3p, rno-miR-145-5p, rno-miR-29a-3p
